Organism: Homo sapiens
Source: Gene Ontology annotations
Aspect: biological process
Evidence codes: IEA electronic annotation; ISS sequence or structural similarity

Genes annotated directly (5):
- CCDC87 (coiled-coil domain containing 87): involved in, ISS (occurs in sperm); IEA
- CFAP69 (cilia and flagella associated protein 69): involved in, ISS; IEA
- PRSS37 (serine protease 37): involved in, ISS; IEA
- PRDM9 (PR/SET domain 9): involved in, ISS
- LHFPL2 (LHFPL tetraspan subfamily member 2): involved in, ISS; IEA

GO term: positive regulation of fertilization
Any process that activates or increases the frequency, rate or extent of fertilization.
Identifier: GO:1905516
Synonyms: positive regulation of syngamy; up regulation of fertilization; up regulation of syngamy; up-regulation of fertilization; up-regulation of syngamy; upregulation of fertilization
Parent terms: is a regulation of fertilization; is a positive regulation of reproductive process
Regulates: positively regulates fertilization
